Organism: Danio rerio
Source: Gene Ontology annotations
Aspect: molecular function
Evidence codes: IBA biological aspect of ancestor; IEA electronic annotation

Genes annotated directly (3):
- fxr1 (FMR1 autosomal homolog 1): enables, IBA
- cnbpb (CCHC-type zinc finger, nucleic acid binding protein b): enables, IBA
- cnbpa (CCHC-type zinc finger, nucleic acid binding protein a): enables, IBA

Genes annotated directly: enables, IEA (6):
rack1, cpeb4b, cpeb3, cpeb1b, cpeb4a, cpeb2

Further genes annotated to more specific terms (16):
cyfip1, dapl1b.1, dazl, eif4ebp3l, gigyf2, mif4gda, mif4gdb, nanos1, samd4a, samd4b, sb:cb81, zar1, zfp36l1a, zfp36l2, zgc:114130, zgc:162730

GO term: translation regulator activity
Any molecular function involved in the regulation of initiation, activation, perpetuation, repression or termination of polypeptide synthesis at the ribosome.
Identifier: GO:0045182
Parent terms: is a molecular_function
Child terms with annotated genes: translation activator activity (3); translation repressor activity (18)
